# protein autoprocessing

Organism: Arabidopsis thaliana
Source: Gene Ontology annotations
Aspect: biological process
Evidence codes: IDA direct assay; IEA electronic annotation

Processing which a protein carries out itself. This involves actions such as the autolytic removal of residues to generate the mature form of the protein.

Genes annotated directly (4):
- MC4 (metacaspase 4): involved in, IDA PMID:21209078; IDA PMID:21395887
- PSD1 (phosphatidylserine decarboxylase 1): involved in, IEA
- PSD2 (phosphatidylserine decarboxylase 2): involved in, IEA
- PSD3 (phosphatidylserine decarboxylase 3): involved in, IEA

Identifier: GO:0016540
Parent terms: is a protein processing
